microRNA set: neurotransmitter biosynthetic process
Species: Mus musculus
Database: miEAA, miRPathDB GO Biological process mature

microRNAs (2):
mmu-miR-3062-5p, mmu-miR-133b-3p
